# nephronophthisis 9

Organism: Rattus norvegicus
Source: Rat Genome Database disease ontology annotations
Evidence codes: IAGP association of genotype and phenotype; ISO sequence orthology

A nephronophthisis that has material basis in homozygous mutation in the NEK8 gene on chromosome 17q11.

Genes annotated directly (2):
- Nek8 (NIMA-related kinase 8): IAGP PMID:22899815; ISO from OMIM; ISO from ClinVar PMID:16199547
- Nek8<lpkArc>: IAGP PMID:22899815

Identifier: DOID:0111120
Synonyms: NPHP9
Parent terms: is a nephronophthisis
